Gene set: Stomach Neoplasms
Species: Homo sapiens
Database: Enrichr library DisGeNET
Set type: genes associated with a disease
Resource: https://www.disgenet.org

Genes (834):
KLRK1, UBXN1, NUP37, MIR139, KLF4, LEP, SFRP1, EPHA2, TNFRSF9, DNMT3A, FOXP3, NXT1, PLA2G2A, CA1, CASP7, FKBP2, DKK3, FASLG, FCGBP, PLK1, HSPA13, MIEN1, RPL6, RPS27, SULF1,
COMMD5, PTGS1, TAC1, CD40LG, FGFR2, RBP4, DHDDS, WNT2, EPHB2, TSPYL5, KCNH1, CCR7, SPRR2A, KAT2A, ITGB1, GATA6, HDAC3, TRIM59, KMT2A, GAST, NOS2, RPL13, MRPL13, VCAM1, RARRES1,
KAT2B, THBD, CLN3, MTHFR, DLC1, MIR200C, GLI1, KCMF1, PIWIL1, PRKCB, CACYBP, RPSA, TKTL1, PKD1, CSNK1D, RPS19, CCND1, ADAMTS9, ARHGAP24, DEFB4A, TOP2A, TRPC6, MRE11, MED15, MMP1,
PTOV1, IL11, CA2, MMP14, NDRG2, STK11, PLIN2, SOX18, RACK1, SDHB, SOX17, CLDN18, HLA-DQB1, HOXD10, ZBTB20, ZIC1, MSH6, IL32, IL10, GKN1, RBPJ, TNFRSF12A, CASP2, PLAU, LOX,
SHH, RPS26, CHPT1, TGFBR2, HMGA2, FOS, NAT2, CLDN23, MIR100, ACE, SRF, NR0B2, SPZ1, EFNA1, GNE, POU5F1, DPAGT1, AXIN2, NDUFA2, CDC25C, ACTC1, CMA1, CHEK2, TP53BP2, B3GAT1,
GHRL, WDR46, CCND2, MUC1, AURKB, PCGF2, ABCC1, CDCA8, ESR2, RORA, PDIA3, NDUFS1, CST7, RHOBTB2, FSD1, UGT1A9, COMMD3-BMI1, TIMP2, RGS2, RELN, PGA3, PTPRA, SCRN1, HNRNPD, ADAM10,
BTF3, NFKBIE, CXADR, KRT8, EXOSC5, RPS13, IGF2, NGFR, CLCN3, TIMP1, PAGE4, FN1, CST1, ATM, SUZ12, NOP56, FEZF1, E2F1, ULBP2, ZNF559, PINX1, TCF4, BDKRB1, MIR25, NEDD4,
IL1A, TMSB4X, RRP9, CASP3, VEGFC, HIVEP3, GSDME, RHOC, SOCS3, FST, MIR1226, PLAGL1, POTEF, NAXD, ALDOB, BIRC5, PPARG, SGCB, MIR7-1, CD80, PLAUR, OPCML, STAT3, SP1, CCL22,
S100A11, KIF2C, POLR3K, HNRNPL, BAK1, MRPS18B, FILIP1, CYP2C19, AHR, RASSF2, RAB23, CAVIN3, CCT7, ADIPOQ, CEACAM7, VEGFA, HSPB1, MCL1, ANXA1, IGF1R, FHIT, LGALS3, HRH4, LTA, KCNH2,
CEACAM5, IRF1, FADS1, FGF7, KCNA5, NR4A2, FOLR1, KRT19, BECN1, TERT, TINF2, PRKAB1, MIR16-1, MUC2, MIR185, DCC, SYMPK, DNMT3B, OLFM4, TWIST1, POSTN, MAGEA3, GSPT1, RBX1, SNRPB,
DUSP1, KRT18, PLCD1, SSTR3, TPM3, TNK2, DDX53, BAP1, HTATIP2, HDAC2, CTNNA2, BPNT2, MIR93, TNFSF11, VIM, PA2G4, KLK12, SLC22A1, MUTYH, HSPA5, HOXA2, ADIPOR2, PRKD2, TGFB1, LAPTM4B,
PGAM1, WIF1, TYMS, NRAS, CKB, KISS1R, EP300, RPS21, AKAP12, BRAF, DCBLD2, DEUP1, CXCR4, ASCL2, MIR15A, MYO1A, TRPM7, GATA4, IRAK1, LEPR, KLK10, S100A6, ELAVL1, MUC3A, MAGEA1,
CD247, MTOR, MST1R, IFITM1, IQCB1, TCF7L2, TP53INP1, PRDX5, RPS6, PSMD10, SDC1, CRISP2, ADAMTS1, IMP3, MAGED2, CITED2, INSIG1, SPARC, TYMP, PPP2R1A, MAD2L1, SDHA, TXN, TLR2, FYN,
PIK3CB, HIF1A, NT5E, GNL3, ATR, ANXA7, FLT4, CCNH, MIR196B, EEF1A1, FBLN1, MIR486-1, BNIP3, ARHGDIB, ACAD8, TH, NOTCH1, MX1, PRSS55, ZNF160, SERPINB2, ALDH2, EGF, DHDH, LGALS7,
SPINT1, CDK5, TUBA1C, GSK3B, EZH2, BRCA1, MIR145, CTNNB1, PREP, MDK, CCAT1, PARN, AGTR2, MZB1, DPYD, SERPINB5, IFNGR2, TNFRSF6B, ALB, HRAS, EPHX3, SLC5A5, BMI1, MSX1, IGFBP3,
MAPK14, PGAP3, YES1, APOA1, CADM1, IGK, BUB1B, RBP1, TXNIP, FHL1, CCL2, APC, MYCT1, SOX9, CD8B, TEK, NBAS, RUNX3, PTPRG, CD44, PTEN, LILRB1, BOP1, BMP2, MUC4,
XRCC1, ADRB2, CFLAR, ITGA5, UPF1, FOXP1, TRAK1, TRAC, RNF43, ZDHHC2, AFP, JAG1, MPO, CDKN1A, CLDN7, ICAM1, CDH2, SLC4A2, CSNK1E, BID, PTPRF, MYD88, IGSF11, CXCL2, EBI3,
XDH, NELFB, ID3, SREBF2, PDHA1, MSLN, RELA, HSD17B2, E2F4, ARL6IP5, KRAS, TNS4, LRRC3B, SUCLG1, CCKBR, TNFSF9, CALR, ICAM2, BMP7, MLH1, TP73, FAM168A, HSD17B6, GREM1, MIR200B,
IL6, POPDC3, ANGPT2, CTSL, FAP, UGT1A10, ESR1, PTGS2, RXRB, CTSC, EEF1A2, ANGPT1, TMEFF2, SLPI, M6PR, TFF1, PRKCA, BIRC2, AR, ZFHX3, BDKRB2, TGFA, CD9, SELE, MMP11,
RASAL1, SOCS1, GPRC5A, DAPK1, AKT1, BAAT, REG4, ATOH1, IL12A, DDIT3, MSH2, THY1, GMPR2, HTRA1, PRR5-ARHGAP8, KISS1, EPHB6, HGF, IDH3B, PYCARD, NR5A2, MMP7, MMP12, CBFB, HPSE,
SLC3A2, APEX1, SERPINA1, MYC, ADAM23, PRKAA1, PDCD4, RPL18, PTPA, B4GALNT2, GATA5, RND3, ERBB3, SDHC, TERF1, ARPC1B, GSTM1, MIR21, ERCC1, TXNRD1, SMAD3, HDAC1, DYNLRB1, PPIA, ECHS1,
COL18A1, SNAI1, POLR1H, PPIC, ADRB1, DAPK2, MT-CO2, WNT1, XAF1, SPPL2A, SUB1, TGFBR1, PRNP, LGALS7B, POLE, NME1, CXCL12, GDF15, HMOX1, KLF6, TP53I11, FBP1, SRC, XRCC4, IL4,
SELENBP1, MTSS1, CCN2, PRKDC, SERBP1, ZNF177, CFI, MIA, MUC6, MIF, LGALS3BP, ANXA4, MBD3L2, SMO, TPR, TP53, BDNF, MMP2, CASP6, CBX7, FGG, RMC1, HPGD, ANXA5, PDGFRA,
GSTT1, BACH2, NPM1, CAMKK2, PDCD6, UBR5, AREG, SPP1, ENO1, LIMS2, PUS1, SOD2, SSAV1, CLDN4, ERLEC1, NFKB1, ALOX5, HRK, FZD5, NOS3, WWOX, JUN, KDR, EREG, CASP8,
PPM1D, SERPINE1, CHEK1, REG1A, CRIPTO, PITX1, MARK1, MRPL28, VEGFD, PRDM2, BAX, HLTF, EPCAM, PTP4A3, RPS15, TIMP3, IL2, TNF, APOE, NR4A1, DACH1, COPS7A, TMEM63A, TERF2, MUC5AC,
NEIL1, DNMT1, KLK6, CLDN1, AURKA, SMAD4, CDX2, CD81, PPP1R1B, PIK3CG, BAD, SIRT3, MAL, IL1B, PCNA, PDX1, S100A8, PAX6, MAPK1, DNAJB1P1, EIF4A3, MIR29C, PTPRZ1, MTA1, TAF15,
ASPH, FAS, CA9, RPL15, CNDP2, ABT1, RPL23, HTR1A, PCDH10, POU2F1, IQGAP2, MMP9, CCN1, UBXN2B, GRIN2B, IGF2BP3, RAD23A, CDKN2B, AKR1C3, ST3GAL6, ABCB1, FLCN, RB1, EGFL7, CCL5,
PSG2, URM1, TRAP1, BCL2, XRCC3, ERBB2, PIK3CD, ENDOG, GJB2, TACC1, HSPA1B, CHFR, DDX27, TET1, ITGA8, RANBP10, CCL17, KMT2C, CIAPIN1, EFNB1, MGAT5, BTRC, MLF1, CNPY2, ACTB,
ARFGAP2, DDB1, LRPPRC, MET, MIR196A2, MKI67, GSTP1, MT2A, MDM2, NDUFV1, HSPD1, IL6ST, XRCC6, S100A4, CDC20, PDCD5, WNT5A, FGFR3, CCNA2, CD34, GADD45A, DACT1, BLVRB, WNT2B, CASP10,
RARB, MMP10, GNA14, ATP6V0D2, CXCL5, UMPS, SDHD, APAF1, ID1, ARID1A, F3, CEACAM3, CXCL8, CDH1, SELL, HSPA8, IL12B, FXYD5, RHOA, RPRM, TFF3, WNT8B, CLDN3, HIKESHI, ZNF593,
KIT, MBL2, CDKN1B, PLCE1, PLCG2, HOTAIR, ANXA2, PSCA, MRPS11, FRZB, CNMD, IL6R, F2R, TFF2, SPINK1, TFAP2C, PROM1, TBX3, CPSF1, MIR301A, FADD, OGG1, IGFBP7, IRS2, AGT,
CDKN2D, TNFRSF1A, CYP2A6, TDG, PGC, THBS1, CAV1, PTCH1, AGTR1, ALDH7A1, CDK4, SNX5, EGFR, PGK1, CYP2E1, FOXM1, MAPK3, IL18, FLT1, RUNX1, ID4, CEACAM1, BCL2L1, LOXL2, ALDH1A3,
SMR3B, KRT20, TUBB2A, LGR5, AICDA, SIAH1, GLI3, KIF20A, MIR10B, PRMT5, URGCP, ADIPOR1, ITPR3, SLC1A2, PLPP1, PIK3CA, NOXO1, PRPF19, ING1, EFNB2, SOX2, ADH7, MAPK8, IL1RN, FAT4,
PHB1, ERCC2, FOXD3, DES, RASSF1, HBEGF, GATA3, RNASE1, CDKN2A
